Organism: Danio rerio
Source: Alliance of Genome Resources disease annotations
Evidence codes: IEA electronic annotation

Associated genes (1):
- hmx1 (H6 family homeobox 1): implicated via orthology, IEA based on HMX1 (Hsa), Hmx1 (Mmu)

Disease: oculoauricular syndrome
A syndrome characterized by microcornea, microphthalmia, anterior-segment dysgenesis, cataract, coloboma of various parts of the eye, abnormalities of the retinal pigment epithelium, and rod-cone dystrophy and a particular cleft ear lobule.
Identifier: DOID:0060482
Synonyms: HMX1-RELATED CONDITION; microphthalmia, microcornea, anterior segment dysgenesis, cataract, ocular coloboma, retinal pigment epithelium abnormalities, rod-cone dystrophy, and anomalies of the external ear; OCACS; SCHORDERET-MUNIER-FRANCESCHETTI SYNDROME
Parent terms: is a syndrome; is a Eye Abnormalities
